GO term: transmembrane transporter complex
Species: Bos taurus
Database: Gene Ontology annotations
Description: A transmembrane protein complex which enables the transfer of a substance from one side of a membrane to the other.
Identifier: GO:1902495
Parent terms: is a membrane protein complex; is a transporter complex
Child terms with annotated genes: monoatomic ion channel complex (233); respiratory chain complex I (59); respiratory chain complex III (12); respiratory chain complex IV (38); ATPase dependent transmembrane transport complex (49); S100A9 complex (1); mitochondrial pyruvate carrier complex (1)
Aspect: cellular component
Further genes annotated only to more specific terms: 388
Evidence codes: IBA biological aspect of ancestor; IDA direct assay; IEA electronic annotation

Genes annotated directly (3):
- CHRNA10 (cholinergic receptor nicotinic alpha 10 subunit): part of, IBA
- CNGA1 (cyclic nucleotide gated channel subunit alpha 1): part of, IDA PMID:24164424
- ZACN (zinc activated ion channel): part of, IBA

Genes annotated directly: part of, IEA (19):
ATP6V0B, ATP6V0C, CNGB1, CNGB3, PDZK1IP1, SLC30A1, SLC30A10, SLC30A2, SLC30A3, SLC30A4, SLC30A5, SLC30A6, SLC30A8, SLC3A1, SLC6A19, SLC7A11, SLC7A6, SLC7A7, SLC7A9
